Structure: ABaraapapa
Species: Caenorhabditis elegans
Database: Alliance of Genome Resources curated wild-type expression
Description: embryonic cell
Identifier: WBbt:0006712
Parent terms: is a embryonic cell

Genes expressed here (3):
- anmt-2 (Nicotinamide N-methyltransferase): (Nematoda Life Stage, in situ reporter) PMID:11997343
- egl-18 (Putative transcription factor egl-18): (Nematoda Life Stage, in situ reporter) PMID:11532911
- elt-6 (Transcription factor elt-6): (Nematoda Life Stage, in situ reporter) PMID:11532911
